GO term: cell cycle comprising mitosis without cytokinesis
Species: Gallus gallus
Database: Gene Ontology annotations
Description: A mitotic cell cycle in which mitosis is completed but cytokinesis does not occur, resulting in a cell containing multiple nuclei each with a chromosomal complement of the original ploidy (usually 2N).
Identifier: GO:0033301
Parent terms: is a mitotic cell cycle
Aspect: biological process
Evidence codes: IEA electronic annotation

Genes annotated directly (1):
- E2F8 (E2F transcription factor 8): involved in, IEA
